Organism: Homo sapiens
Source: Harmonizome dataset TargetScan Predicted Nonconserved microRNA Targets
Set type: microRNA
Association: target gene-microRNA associations predicted using nonconserved miRNA seed sequences
Measurement: association by computational motif search

Genes (390):
BCL7A, CALCB, HNMT, EPRS1, PRDM16, CLCN5, STARD3NL, ACP1, STXBP3, TUSC1, ZNF354C, ERCC2, ZNF714, SFRP2, SLC30A7, LIN7C, NAGA, USP28, CCDC179, FPR3, CCDC91, SPATA6L, TAF1, FLG2, UBE2D1,
ZNF302, MFN1, C1QC, DUSP26, ZNF649, ZNF563, ORC5, RSL24D1, LYG2, SESN3, RAD50, ZNF215, DTD2, EXOC2, DORIP1, PAPPA2, IL12A, TNS4, A1CF, GRSF1, STAG1, DNAJB11, MAD2L1, MARK3, F13B,
AP3B1, CLEC6A, ADAM18, IRF4, GPC5, DKK1, ELOVL2, NPHP3, SACK1A, PIGN, NINJ1, HRNR, C1QTNF7, IL7, ZNF700, CD109, USP45, CDC27, ZNF134, ASPH, SULF1, TRNAU1AP, GOSR2, PTPN4, MACROH2A1,
ADRA1A, GASK1A, CYP1B1, PTPRC, SSR1, SMIM19, WNT8B, MUC22, B3GNT5, RBM11, TAGAP, DENND6A, CCBE1, AHR, GLRX, CARF, IKBIP, DISC1, MAP9, ZNF211, LRIG3, RPS6KA3, RPEL1, CENPN, ORC4,
RPS6KC1, XPOT, ST3GAL2, BCAT1, CARINH, SLC35D3, PURG, CERS6, ITGA4, ADAMDEC1, SLC35F6, HSD17B11, DENND4A, SLC38A9, HAND2, TAS2R20, SUCNR1, VWA5A, PCDH7, SLC52A3, ZNF440, SP140, OCSTAMP, HP1BP3, FILIP1,
SMC4, MICB, PRDM2, SP140L, ZNF26, CCDC93, NOL10, ZNF620, CTNNAL1, COMMD2, B3GALT2, ZNF91, KPNA5, ACVR2A, CD300LF, KRT20, ZNF461, LYSMD3, ETV1, ZNF763, SH3PXD2B, ZNF304, PRRG3, INSC, PRUNE1,
ERAP2, AIG1, BAZ1B, PLEKHF2, TET1, ELAPOR2, CFHR3, TRAF6, DMP1, MFAP5, SRP54, PDZRN3, ZNF439, MTMR4, SIRPB1, KBTBD8, TACR1, CEP128, KLHL7, ZNF20, TMEM132B, ACSL4, ACAA2, DPY19L1, PTK2,
OTUD1, SMIM43, SORBS2, RPRD1B, DUSP18, IER3IP1, CXCL9, C1orf162, OR4C11, RNF149, GHSR, MED21, GCLC, PON1, GBP6, TRIM25, AK2, UGDH, CSPP1, KRTAP6-3, MAP1LC3B, ZNF844, GAP43, NRG4, MAFK,
NWD2, CAMKMT, GNB4, ZDHHC2, AHNAK, C15orf40, CLRN1, EID1, PROS1, SYT6, ATF5, ARL6IP6, TSC1, AKT3, GCM1, TBX18, GOT1, LIPT2, DOCK1, HUS1, GALC, MBP, CAP2, FAM204A, ERLEC1,
RBM14, PRND, CPT2, SLC22A3, DSCAML1, SELL, MEGF10, DNAAF6, PHLDB2, CAPN2, IFNA4, PNPLA4, BCL6B, TXNDC5, DROSHA, ZNF823, GAN, ZNF662, ZMYND12, KLHL14, ZNF443, BHMT2, POT1, PURB, ZNF776,
OR7D2, MTX3, LPL, ANO6, NIPA1, TMEM192, MS4A6A, FNDC9, EIF1AX, ZMYND8, ZBTB11, SLC41A2, CAMSAP2, TEK, CYP4V2, SCAMP1, ADD3, LYPLAL1, GCNT4, GNAI1, ZNF174, RNF152, ODF2L, OGA, FBXL13,
ZNF792, ARHGAP28, ZNF233, DPYD, SLC7A14, OLFML2A, EML4, FAM227A, IFNAR1, SREK1IP1, NDUFAF4, JAK2, DSEL, ABCA12, IFT80, PECR, VPS13A, XPO4, TAFA1, NREP, LSM8, TMEM14A, QNG1, SLC5A3, C9orf72,
ZNF627, PCDHA9, ADAMTS3, GCFC2, TMEM184A, ASPM, TSHR, IFNA10, WDR20, ZNF850, KCTD3, C1QTNF3, SAMD5, IGF1, RNASEH2B, ZNF568, PRR5L, NAPEPLD, WDR17, GPRASP1, NDUFAF6, FAM169BP, C11orf58, BOD1L1, CD2AP,
MUC5B, CTXN2, GBP2, SCLY, MSR1, CUTA, ZCCHC9, FGF20, NPY1R, ACKR4, TNFAIP8, CHD6, PSIP1, FGF1, TRIM34, SSPN, RAB40B, NIPSNAP1, GNG7, EIF4E, MCTP1, SACS, CHST7, H2AZ2, IGSF11,
MAB21L1, TRIM6-TRIM34, PRKCA, ELP1, KBTBD2, LACTB2, ACTR8, ZSCAN26, COQ5, PTHLH, UHMK1, MTMR10, TIMM21, RAB39B, PTPRN2, MAP3K1, COMT, CCR9, DNM3, CEP63, FGL1, PPP1R14C, EIF4E3, OMA1, EOLA1,
FEZ2, PTPRB, MID2, MTMR11, TSPAN19, KAT2B, PKHD1, FRZB, HDAC6, ATG4A, SKIC8, CACNA2D3, ZNF22, TRA2A, LRRC38

Set: hsa-miR-433
microRNA 433. microRNAs (miRNAs) are short (20-24 nt) non-coding RNAs that are involved in post-transcriptional regulation of gene expression in multicellular organisms by affecting both the stability and translation of mRNAs. miRNAs are transcribed by RNA polymerase II as part of capped and polyadenylated primary transcripts (pri-miRNAs) that can be either protein-coding or non-coding. The primary transcript is cleaved by the Drosha ribonuclease III enzyme to produce an approximately 70-nt stem-loop precursor miRNA (pre-miRNA), which is further cleaved by the cytoplasmic Dicer ribonuclease to generate the mature miRNA and antisense miRNA star (miRNA*) products. The mature miRNA is incorporated into a RNA-induced silencing complex (RISC), which recognizes target mRNAs through imperfect base pairing with the miRNA and most commonly results in translational inhibition or destabilization of the target mRNA. The RefSeq represents the predicted microRNA stem-loop. [provided by RefSeq, Sep 2009] (NCBI Entrez Gene Database, 574034)
Link: http://www.targetscan.org/cgi-bin/targetscan/vert_70/targetscan.cgi?mirg=hsa-miR-433
